GO term: peroxisome membrane biogenesis
Species: Bos taurus
Database: Gene Ontology annotations
Description: The process in which a peroxisome membrane is synthesized, aggregates, and bonds together.
Identifier: GO:0016557
Parent terms: is a membrane biogenesis; part of peroxisome organization
Aspect: biological process
Evidence codes: ISS sequence or structural similarity

Genes annotated directly (2):
- PEX16 (peroxisomal biogenesis factor 16): involved in, ISS
- PEX19 (peroxisomal biogenesis factor 19): involved in, ISS
